efeU-repair iModulon
Escherichia coli K-12 MG1655, iModulonDB, dataset precise278

Function: Accounts for repair and expression of efeU operon
Category: Genomic Alterations
Method: independent component analysis of an RNA expression compendium
Expression variance explained: 0.05%

Member genes:
- entE (b0594): 2,3-dihydroxybenzoate-AMP ligase [Secondary metabolites biosynthesis, transport, and catabolism]
- entB (b0595): enterobactin synthase component B [Secondary metabolites biosynthesis, transport, and catabolism]
- entA (b0596): 2,3-dihydro-2,3-dihydroxybenzoate dehydrogenase [Lipid transport and metabolism]
- entH (b0597): proofreading thioesterase in enterobactin biosynthesis [Secondary metabolites biosynthesis, transport, and catabolism]
- efeO (b1018): ferrous iron transport system protein EfeO [Inorganic ion transport and metabolism]
- efeB (b1019): heme-containing peroxidase/deferrochelatase [Inorganic ion transport and metabolism]
- menF (b2265): isochorismate synthase MenF [Coenzyme transport and metabolism]
- efeU_2 (b4490_2)
